ABTB2 (Homo sapiens): relations recorded in MSigDB transcription factor motif sets

ABTB2 has its expression controlled by AHR; AR; ESRRA; FOXM1; IL10; MAX; MEIS1; MTF1; MYC; NHLH1; NR2F2; NR6A1; PITX2; POU2F1; REPIN1; SF1; TCF3; TFAP4; TGIF1; XBP1.